Gene list: MP_SMALL_PROSTATE_GLAND_ANTERIOR_LOBE
Species: Mus musculus
Database: MSigDB 2026.2.Mm, Mammalian Phenotype Ontology
Description: reduced size of the rodent prostate lobe that appears as a thin tubular structure, attached to the lesser curvature of the paired seminal vesicles
Exact source: MP:0000664

Members (7):
Ahr, Ar, Fkbp4, Hoxa10, Lhcgr, Nkx3-1, Srd5a2
